Organism: Homo sapiens
Source: miEAA, NPInter mature

microRNAs (3):
- hsa-miR-1224-3p
- hsa-miR-7-2-3p
- hsa-miR-877-3p

microRNA set: NONHSAG006793
